# PMC4858740-ncomms11473-s2.xls-HAdV-B55 CR1a Library 1-Hit Name MINK1

Organism: Homo sapiens
Source: Enrichr library Rummagene kinases
Set type: gene sets mined from supplementary tables of open-access papers
Resource: https://rummagene.com/

Genes (811):
ABHD14A, ACP6, ACVR1, ACVR1B, ADAMTSL1, ADCYAP1, ADGRG1, ADGRG3, ADGRG5, ADGRL4, ADIPOQ, ADM, AGER, AGR2, AGR3, AGT, AHSG, AIF1L, ALB, ALKAL2, AMBP, AMELX, AMELY, AMTN, ANG,
ANGPTL2, ANGPTL3, ANGPTL4, ANGPTL6, ANGPTL7, APMAP, APOD, APP, AREG, ARTN, ASPN, ATRAID, AZGP1, B2M, B4GALT7, BAMBI, BCAN, BCL10, BDNF, BGN, BMP6, BOC, BPIFA2, BPIFB2, BSDC1,
BSG, BTLA, BTN2A1, BTN2A2, BTN2A3P, BTNL9, C1QTNF3, C1RL, CA9, CADM1, CADM3, CARTPT, CBLN3, CBLN4, CCL1, CCL11, CCL13, CCL17, CCL18, CCL19, CCL2, CCL20, CCL21, CCL22, CCL24,
CCL25, CCL3, CCL3L1, CCL3L3, CCL4, CCL4L1, CCL4L2, CCL5, CCL7, CCL8, CCN1, CCN4, CCN5, CD14, CD164L2, CD177, CD19, CD2, CD200, CD200R1, CD200R1L, CD226, CD244, CD27, CD274,
CD276, CD28, CD300A, CD300C, CD300LB, CD300LD, CD300LF, CD300LG, CD320, CD33, CD4, CD40, CD40LG, CD48, CD55, CD5L, CD7, CD80, CD83, CD84, CD86, CD99L2, CDAN1, CDCP1, CDH16,
CDH19, CDHR5, CEACAM1, CEACAM19, CEACAM20, CEACAM21, CEACAM3, CEACAM4, CEACAM5, CEACAM6, CEACAM7, CER1, CES3, CFAP36, CFP, CHAD, CHGA, CHODL, CHRDL2, CHST14, CLDN2, CLEC1A, CLEC1B, CLEC2D, CLEC5A,
CLEC7A, CLMP, CLSTN3, CLTRN, CLU, CNDP1, CNIH1, CNMD, CNPY3, CNPY4, CNTN2, COLEC10, COLEC11, COLEC12, CORT, CPA4, CREG1, CRELD1, CRELD2, CRIM1, CRISP3, CRISPLD2, CRTAM, CSF1, CSF2RA,
CSF3R, CSH1, CSH2, CSHL1, CST3, CST7, CST9, CST9L, CST9LP1, CTHRC1, CTLA4, CTSL, CTSV, CX3CL1, CXADR, CXCL1, CXCL10, CXCL11, CXCL12, CXCL14, CXCL16, CXCL17, CXCL2, CXCL3, CXCL5,
CXCL6, CXCL9, CYTL1, DDOST, DDR1, DEFA5, DEFB1, DEFB119, DEFB4A, DEFB4B, DHH, DHRS9, DKK2, DKK3, DKK4, DKKL1, DLK1, DLL1, DLL4, DNASE1, DPEP1, DRAXIN, DSG1, EDA2R, EDAR,
EDN2, EDN3, EEF1D, EFNA1, EFNA4, EFNB1, EFNB2, EFNB3, EGF, EGFL7, EMC10, EMC7, EMCN, ENDOU, ENPP5, ENPP6, ENPP7, EPGN, EPHA4, EPHA7, EPHB1, EPHB4, EPHB6, EPOR, ERBB2,
ERMAP, ERO1A, ERP27, ERP44, ESAM, ESM1, EVI2A, EVI2B, F11R, F3, F9, FAM151A, FAM174A, FAM180A, FAM3B, FCAMR, FCGRT, FCMR, FCN1, FCN2, FCRL1, FCRL2, FCRL3, FCRL5, FCRL6,
FCRLA, FGF1, FGF14, FGF17, FGF19, FGF21, FGF22, FGF23, FGF6, FGF8, FGF9, FGFR1, FGFR4, FGFRL1, FGL1, FIBCD1, FKBP11, FKBP14, FKBP7, FLRT1, FLRT2, FLRT3, FLT1, FLT3LG, FN1,
FRZB, FSHB, FST, FSTL1, FSTL3, FSTL5, FXYD5, FZD2, GAL, GC, GDF9, GDNF, GFRA1, GFRA3, GH1, GH2, GHR, GINM1, GKN1, GLMP, GNRH1, GPA33, GPC6, GPX7, GPX8,
GREM1, GSG1, GZMB, GZMH, HAVCR1, HAVCR2, HBEGF, HEPACAM2, HGF, HHIPL2, HRG, IAPP, ICAM1, ICOS, IFNA1, IFNA10, IFNA13, IFNA14, IFNA16, IFNA17, IFNA2, IFNA21, IFNA4, IFNA5, IFNA6,
IFNA7, IFNA8, IFNB1, IFNG, IGF1, IGF2, IGFBP1, IGFBP3, IGFBP4, IGFBP5, IGFBP6, IGFBP7, IGFL2, IGFL3, IGFL4, IGFLR1, IGSF11, IGSF6, IL10, IL10RA, IL10RB, IL11, IL13RA2, IL15, IL17A,
IL17B, IL17C, IL17D, IL17F, IL17RA, IL17RB, IL17RC, IL18, IL18BP, IL19, IL1A, IL1B, IL1R2, IL1RAP, IL2, IL20, IL20RA, IL20RB, IL21R, IL22, IL22RA2, IL24, IL25, IL27RA, IL2RB,
IL3, IL31RA, IL33R, IL36A, IL36G, IL36RN, IL38, IL4, IL4I1, IL5, IL6, IL7, IL9, INHBB, INSL3, INSL5, ISLR, ISLR2, ITGA10, ITM2A, ITM2B, ITM2C, IZUMO1, IZUMO4, JAM2,
JAM3, JAML, KAZALD1, KIR2DL1, KIR2DL2, KIR2DL3, KIR2DL4, KIR2DL5A, KIR2DL5B, KIR2DP1, KIR2DS1, KIR2DS2, KIR2DS3, KIR2DS4, KIR2DS5, KIR3DL1, KIR3DL2, KIR3DL3, KIR3DP1, KIR3DS1, KIRREL2, KIRREL3, KLK1, KLK11, KLK12,
KLK5, KLK8, LAIR1, LAIR2, LAMP2, LAYN, LBP, LCTL, LEFTY1, LEFTY2, LEP, LILRA1, LILRA2, LILRA3, LILRA4, LILRA6, LILRB1, LILRB2, LILRB5, LIPG, LRIG3, LRP10, LRRC3B, LRRN1, LRRN4CL,
LRRTM1, LRRTM3, LSAMP, LSR, LTA, LTB, LTBR, LUM, LUZP2, LY6D, LY6G6C, LY6G6D, LY6H, LY86, LYG1, LYNX1, LYNX1-SLURP2, LYPD2, LYPD3, LYPD5, LYPD6, LYPD6B, LYVE1, MAG, MAGT1,
MAN1B1, MANSC1, MDK, MEGF10, MEGF9, MEP1A, MESD, MET, MFAP3, MFAP3L, MFAP4, MFAP5, MFGE8, MGP, MIA, MIA3, MINPP1, MME, MOG, MPZ, MPZL1, MPZL2, MPZL3, MSMB, MSRB3,
MST1, MST1L, MST1R, MUC15, MUC20, MXRA8, MYOC, MZB1, NCAM1, NCR1, NCR3, NCSTN, NECTIN1, NECTIN2, NECTIN3, NECTIN4, NEGR1, NELL2, NETO2, NFAM1, NGFR, NLGN4X, NLGN4Y, NMU, NPC2,
NPDC1, NPPB, NPTN, NPY, NRG1, NRN1, NRN1L, NRTN, NTF3, NTF4, NTM, NTNG1, NTS, NXPH3, NXPH4, OBP2A, OBP2B, OGN, OLFM4, OMD, OMG, ORM1, ORM2, OSM, OSTM1,
OTOR, PARM1, PCDH12, PCDHGA12, PCYOX1L, PDCD1, PDGFA, PDGFC, PDGFD, PDGFRB, PDGFRL, PDYN, PEA15, PEBP4, PF4, PF4V1, PGC, PGF, PGLYRP1, PI16, PIGR, PIK3IP1, PILRB, PLA2G10, PLA2G12A,
PLA2G12B, PLA2G15, PLA2G2D, PLAT, PLG, PNOC, PODN, PODXL2, POGLUT1, POGLUT2, POMC, POMGNT1, PPBP, PPY, PRADC1, PRAP1, PRELP, PRG3, PRL, PROK1, PRRT3, PRSS27, PSCA, PSG1, PSG3,
PSG4, PSG6, PSG7, PSG8, PSG9, PSPN, PTH, PTHLH, PTN, PTPRC, PVR, RCN3, REG1A, REG1B, REG3A, REG3G, REG4, RETN, RETNLB, RNFT2, ROBO4, ROR1, RTN4R, SARAF, SBSN,
SCG3, SCG5, SCGB1A1, SCGB2A1, SCGB2A2, SCGB3A1, SCN1B, SCN2B, SCPEP1, SCRG1, SDF2L1, SEMA4A, SEMA4B, SEMA6B, SERPINA3, SERPINA5, SERPINA9, SERPINE1, SERPINE2, SERPINI1, SFRP2, SFTA2, SFTPD, SGCE, SHH,
SHISA2, SHISAL2A, SIDT2, SIGLEC10, SIGLEC11, SIGLEC14, SIGLEC16, SIGLEC5, SIGLEC6, SIL1, SIRPA, SIT1, SLAMF1, SLAMF6, SLAMF7, SLAMF8, SLC39A4, SLC39A6, SLITRK1, SLPI, SLURP1, SOST, SOSTDC1, SPACA3, SPARC,
SPESP1, SPINK6, SPINK7, SPINT1, SPINT2, SPOCK2, SPOCK3, SPON2, SPPL3, SPRY1, SRPX, SST, STC1, STC2, SUSD1, SUSD4, TAC1, TAC3, TAPBPL, TCTN3, TEK, TEX101, TEX264, TF, TFF1,
TFF2, TFF3, TFPI, TGFB1, TGFB3, TGFBR2, THPO, THY1, TIE1, TIGIT, TIMP1, TINAGL1, TLR2, TLR3, TLR4, TMC2, TMED1, TMEFF2, TMEM119, TMEM207, TMEM25, TMEM81, TMEM98, TMEM9B, TMIGD1,
TMUB1, TNFRSF10A, TNFRSF10B, TNFRSF10C, TNFRSF10D, TNFRSF11B, TNFRSF13B, TNFRSF13C, TNFRSF14, TNFRSF17, TNFRSF18, TNFRSF19, TNFRSF1B, TNFRSF21, TNFRSF25, TNFRSF4, TNFRSF8, TNFRSF9, TNFSF10, TNFSF13, TNFSF13B, TNFSF14, TNFSF15, TNFSF18, TPST1,
TREM1, TREM2, TREML1, TREML4, TSKU, TWSG1, TXNDC12, TXNDC15, TYRO3, ULBP1, ULBP2, ULBP3, UNC5B, UQCC3, UTS2, VASN, VCAM1, VEGFA, VEGFC, VIT, VMO1, VSIG2, VSIG4, VSIR, VTCN1,
VWC2, WFDC12, WIF1, WNT2, XCL1, XCL2, YME1L1, ZDHHC11, ZDHHC11B, ZG16, ZG16B

Study: PMC4858740
